# Brittle cornea syndrome

Organism: Homo sapiens
Source: Enrichr library Rare Diseases AutoRIF ARCHS4 Predictions
Set type: genes associated with a disease
Resource: https://amp.pharm.mssm.edu/geneshot/

Genes (200):
ABL1, ACTN1, ACTN4, ADAM9, ADAMTS12, ADAMTS2, ADGRA2, AFAP1, AKT1, ANKRD52, ANXA6, ARHGEF17, ATP2B4, BCAR1, BGN, BMP1, CALD1, CALU, CAPN2, CAPNS1, CAVIN1, CCDC80, CCN2, CD151, CD248,
CD81, CDC42BPB, CDH11, CHPF, CHPF2, CKAP4, CLIC4, CLMP, CNOT12, COL12A1, COL16A1, COL1A1, COL1A2, COL3A1, COL4A2, COL5A1, COL5A2, COL6A1, COL6A2, COL6A3, COPZ2, CREB3L1, CRIM1, CRTAP, CTHRC1,
CTIF, CYTH3, DAPK3, DDR2, ECE1, EFEMP2, EHD2, ELN, EMILIN1, ENG, EVC, EXT1, EXT2, FBLN2, FBLN5, FBN1, FKBP10, FKBP9, FLNA, FN1, FRMD6, FSTL1, GALNT10, GALNT2, GANAB,
GAS6, GNG12, GPC1, GPR107, HDLBP, HEG1, HTRA1, IGFBP4, IGFBP6, IGFBP7, INPPL1, ITGA11, ITGB1, ITGB5, ITGBL1, JCAD, KANK2, KIRREL1, LAMA4, LAMB1, LAMB2, LAMC1, LAMP1, LASP1, LGALS1,
LMNA, LOX, LOXL1, LOXL2, LRP1, LRP10, LTBP1, LTBP2, MAP4, MARVELD1, MFGE8, MICAL2, MMP14, MMP2, MPRIP, MRC2, MRGPRF, MXRA8, MYH9, MYL9, MYO1C, MYOF, NCOR2, NDST1, NEK7,
NFATC4, NFE2L1, NIBAN2, NID1, NID2, NOTCH2, NTN4, NUCB1, OSMR, P3H3, PALM2AKAP2, PARVA, PCDHGB5, PCOLCE, PDGFRB, PDLIM7, PIP5K1C, PLOD1, PLXNA1, PLXNB2, PLXND1, POFUT2, PRRX1, PTK7, PXDC1,
PXDN, RAB11FIP5, RCN3, RECK, RRAS, RRBP1, SCARF2, SDF4, SEC61A1, SELENON, SERPINH1, SH3BP4, SH3PXD2A, SH3PXD2B, SHC1, SKI, SLC12A4, SLC39A13, SLC39A7, SMTN, SNX33, SORBS3, SPARC, SSC5D, STC2,
SURF4, SYDE1, TAGLN, TAOK2, TEAD1, TFE3, THBS1, THBS2, TIMP2, TLN1, TMEM184B, TNS3, TPM2, TPM4, TRAM2, TRIO, TSPAN4, TTYH3, TUBB6, VASN, VEGFC, WDR1, WNT5B, ZC3H7B, ZNF469
